SNUC1
Homo sapiens, Harmonizome dataset CCLE Cell Line Gene Expression Profiles

disease: adenocarcinoma colon primary) (Cell Line Ontology, CLO_0009103)

Set type: cell line
Association: gene-cell line associations by differential expression of gene across cell lines
Measurement: gene expression by microarray

High expression (525):
LOC692247 LMNTD2 OR14J1 FAM24A HSD11B2 C3orf85 ANP32D RNF170 PLA2G4F SPATA2 GTF2IRD1 KRTAP9-4 ANKRD19P VN1R2 MIPEP CSTF2 PLEKHG6 SLC26A3 SLC1A2 GPA33 LTB4R2 SPMIP3 SLC6A4 XPO4 FABP1
UCHL3 PDHX SYT7 MASP2 LOC284798 AFG2B PHGR1 GGH IL22RA1 TMEM54 CDX1 PRR15 AIFM3 H2BC1 DEFA6 ATXN3L VENTXP1 ALG5 LINC00612 PPP3R2 EXD1 DYNLT2 VWA8 TCF20 TAAR9
FBXL8 DIAPH2 CFHR5 NODAL USP3 LNX2 FAM221B LRATD1 TMCO2 CEACAM8 DDX27 TNFRSF1B TPRN NUFIP1 FBXL6 CFAP97D1 DCST2 GRIN2D ENGASE HPDL ACOT8 NAT2 POR AGFG2 ACOT11
FEZF2 EDDM3A CAPN15 YAE1 KPNA3 PROSER1 SPHK2 OVOL2 DKFZp434L192 MCTS1 GABRA6 KCNA7 SPRYD7 TREH TDO2 RAB9BP1 BMP15 CCDC190 WNT1 AXDND1 LRRC31 RNF126P1 ACAA1 SGK2 IL17RE
MOGAT3 CLCN2 LY6G6E IDNK TRIM67 SLC9A8 PTCH2 KRTAP4-3 SDR16C5 PCDH11X PROK1 PTK6 USP26 SURF6 TMEM72-AS1 GNE REN FCGR3B CDHR5 CYP4F2 CARS2 LOC100507506 ADAM7 SMIM19 SRD5A1
WNT11 CRYL1 CNBD2 MTMR8 B3GNT8 IFNK KIF9 COX5A GNAO1-AS1 ZMIZ2 CLDN15 RPP25 LINC01565 FAM47A STOML3 TEDDM1 LOC100130264 SH3BGRL2 PRXL2B LY6G6D SLC25A15 ATP8B5P SPINK4 ETHE1 CDX2
ACTL9 PPP1R36 PDE6C PDSS1 DNAJC5 SLC52A3 PPP1R1B ADAM29 TSSK1B TMEM62 NHEG1 DPEP1 ZDHHC9 YWHAB HMGCS2 ADH4 LOC253044 FAM3D ADCY3 SPATA13 SSTR4 BICDL1 VENTX BICDL2 TSPAN6
POLB STAB2 TMPRSS2 PRKAG3 HYDIN STYXL2 DEFA5 LOC388780 RACGAP1P1 LINC00543 EFNA3 MROH9 SERPINB12 PCDHGC4 KRTAP4-4 LECT2 ATP10B UTP14A KCNQ1 MYO1A PTRH1 OR5P2 GPR160 STKLD1 P2RX3
ACP3 OR8B8 SNHG11 ZACN TUSC7 SOX14 TAAR1 TCFL5 LGALS4 ASTE1 LIPF LOC100288152 FSCB MRGPRX1 SHROOM1 TRABD2A AXIN1 EPB41L4B EPS8L3 IDI2 GIPC2 TRIM31 TTPA C9orf50 LIPJ
ANO9 BBS5 CXXC1P1 CALML4 PAX1 PRDM10-DT IL21 CFTR SLC4A9 MIXL1 AKAP4 ASIC5 PEX7 PYDC1 LOC100505851 SEPTIN4 ASIC1 TRAV16 CEACAM5 CKMT2 RANBP3L GPR15LG EPHB2 VSIG4 FERMT1
RNF43 IGHV3-73 NEK3 NIPAL2 TAS2R3 FAM194C ASL CD300LB TNK2 NKRF CPO SLC51A PATE1 TSPEAR DGAT2 GID8 CSNK1A1P1 SHANK1 ERICH4 SUCLG1 LOC286114 GCM2 SLC35D3 C5 LOC643355
TTBK1 LRRC14 CBR3-AS1 SLC5A2 PLPBP MTIF3 AMELY GNRHR MISP ARMCX5 DCLK3 CDADC1 SYCP1 ARHGAP32 PCARE CADPS IFNA5 ALDOB WDR90 PPP1R14D LONRF3 TNP2 CAPN5 SLC52A2 ZC3H13
NOX3 PCSK7 FTHL17 LINC02912 SELENBP1 RBP2 FNTA SCYL3 ANKH STARD6 LELP1 YTHDF1 OR2L2 RBIS DGKQ TRIML1 FMO2 KCNV1 PIGT SMAGP R3HDML ZCCHC13 GRM1 FGF4 CPXCR1
OPN5 TST JPH1 PF4 MUC3A TPD52L3 CNPPD1 CYP4F12 SAPCD2 ASB13 LAMP1 ENTR1 UROC1 ISM2 VIL1 FTCDNL1 CC2D1A DKK4 FUT4 GPR156 IMPDH1 ATG3 ARHGDIG CCDC197 LEKR1
NOSTRIN ASCL2 ANKRD40CL MTRF1 CIMAP1D LOC100506172 PDIA2 LOC100505985 GRHL3 DIPK2B ANKRD22 LINC00588 ZMYND15 SPPL2B PRDM7 OSBPL7 ZAR1 SPINK7 MTG2 GORASP1 INTS4P1 HYKK DHRS4-AS1 C6orf120 EGFLAM-AS2
SUGT1P3 ACTL10 CBLC TNS4 ZNF783 GIT1 LOC100507389 TTLL13 ITPRID1 SLC25A26 RPL10 PYCR3 ADAMTS20 ADRB3 RP1L1 CBARP TMEM164 P2RY4 XCR1 SLC26A6 SBF1 PARS2 REXO1 NTRK2 BCL2L15
GMDS RNF186 OR51M1 ZIC4 TPRG1L OR5AK4P GPX2 KRT37 GPD1 GNA14 ESRRA VDAC3 ABCC13 ZNF57 ASIP ISX SIRPD CYP7A1 KLHL1 CIRBP-AS1 HNF4A ADCK1 POF1B RPTN MSX2
TLN2 LIPI DENND1A AGMAT PCDHGC5 KRTAP10-11 CD300LD-AS1 LOC284632 CEACAM7 DOCK6 CRYBG2 LYPD4 PIP5K1B NR1I2 AFG1L JMJD7 GALNTL5 TTLL12 GABRR3 RGS22 SULT1B1 MYBPC1 CDH17 RPRD1B PKP3
IFT88 PDHA2 CHURC1 TOMM34 MUC6 SPPL2C NELFCD CHST4 PAX4 SCGB2A2 CPT2 PLCZ1 TASP1 YBX2 MRPL3 ACTL7A GTF3A CAB39L ANKRD16 FCSK SPIRE2 FBXO31 ZSCAN20 TLDC2 MYORG
HECTD3 WASHC3 TMEM86A CEP170B LOC285768 SCN10A ZNF32-AS3 CLEC4D CFAP92 GLOD5 UVRAG-DT MYH14 TRAV20 TRMT61A MEP1A FMO1 MRPS31 TAS2R7 ZC3H12B ACSL6 CAPZA3 FAM217A NPAS4 ARHGEF10L TAMM41
PUS7 ASPRV1 E2F4 SLC35H1 ERN2 PPARA GHRLOS ZP2 LOC648691 ASB10 RGS11 GMEB2 CRYGC LOC286359 MINK1 HNF1A RAB20 TMPRSS12 HGFAC CHP2 TSEN2 IGLV7-43 ZNF683 BMP4 RPL3L

Low expression (174):
ATG12, COMMD10, TMED7, FEM1C, ZC3H11A, SRP19, PGGT1B, DDX4, NONO, ATF2, GET4, GIT2, PJA2, ZFAND2A, C5orf15, LGI1, C12orf57, NUCB2, LILRB1, CFL2, IKBIP, DDX3X, USP13, ZMYM4, POGZ,
BBX, MAD1L1, PALS1, ZP1, LIPA, TRIM23, TTC33, IFT27, LRRC8C-DT, ZNF264, SEC14L1, PRAF2, MRM2, TPO, EID1, BNIP2, PFDN5, KRT10-AS1, NCOA1, TAS2R1, UBASH3A, CCDC112, SLC7A10, UBXN7, APOOL,
SUN1, ROBO3, CLDND1, ACYP2, ZDHHC17, P3H1, SEC22C, ZNF319, BDNF-AS, CCDC167, TMEM9, HTR1A, IPO9, PRKAR1A, APC, DEGS1, ECI2, ZNF776, CDC27, TMED1, BICD1, RAB8B, SACS, RECQL, C6orf118,
SOAT1, SLC33A1, TMEM263, MFGE8, NR5A1, IL2, POPDC2, MRFAP1L1, CDK17, DBN1, TUT4, IFT25, SECISBP2L, FUNDC1, SLC26A2, RAB14, RAB28, HYCC1, MAPK8, CREB1, HIF1A, FSD1L, SPAG7, ZFX, MARK4,
FER, MAGED2, MT2A, OSBPL9, BTN3A1, COQ10A, CCR8, GNB5, TMED2, PYGL, MARCHF7, VPS35L, ZNF136, CEP70, DGLUCY, AP1M1, CHIC2, ADAM10, YTHDC2, ZBTB20, DENND5A, NT5C3B, PRR34, CLASP1, H4C4,
AFF4, PKD2, MEGF8, ZNF419, AKAP10, DCP2, PTGFR, HSDL1, RAD51C, TPST1, ARFGAP3, RDX, MRNIP, MAGEB18, ERC1, ZNF586, PRDX3, HMG20A, PHTF1, KLHL5, UCP3, AGA, ZBED8L, CUEDC2, ZNF362,
ALX4, UBQLN2, JADE1, WNT5B, SAMD8, SUPT4H1, TTBK2, PSMG3, SCOC, WDR36, ZNF222, DSTYK, UBE2L6, NEK1, KDM6A, ZNF764, IGHV1-2, APPL1, ASB3, CEP135, TRMT112, CLTCL1, VTCN1, EMSY
